# relaxation of muscle

Organism: Homo sapiens
Source: Harmonizome dataset GO Biological Process Annotations 2025
Set type: biological process
Association: gene-biological process associations from curated gene annotations
Measurement: association by literature curation

A process in which the extent of muscle contraction is reduced. Muscle relaxation can involve a number of processes including the removal of calcium from the cytoplasm to the sarcoplasmic reticulum lumen through the action of Ca2+ ATPases. In some muscles, calcium-independent pathways also play a role in muscle relaxation by decreasing the phosphorylation state of myosin light chain. (Gene Ontology, GO_0090075)

Genes (15):
- ATP1A2 (ATPase Na+/K+ transporting subunit alpha 2)
- ATP1A4 (ATPase Na+/K+ transporting subunit alpha 4)
- ATP1B1 (ATPase Na+/K+ transporting subunit beta 1)
- ATP2A1 (ATPase sarcoplasmic/endoplasmic reticulum Ca2+ transporting 1)
- ATP2A2 (ATPase sarcoplasmic/endoplasmic reticulum Ca2+ transporting 2)
- CAMK2D (calcium/calmodulin dependent protein kinase II delta)
- GSN (gelsolin)
- GSTM2 (glutathione S-transferase mu 2)
- KBTBD13 (kelch repeat and BTB domain containing 13)
- KCNJ2 (potassium inwardly rectifying channel subfamily J member 2)
- P2RX4 (purinergic receptor P2X 4)
- PIK3CA (phosphatidylinositol-4,5-bisphosphate 3-kinase catalytic subunit alpha)
- PLN (phospholamban)
- RGS2 (regulator of G protein signaling 2)
- SLC8A1 (solute carrier family 8 member A1)

Link: http://amigo.geneontology.org/amigo/term/GO:0090075
